Organism: Mus musculus
Source: MSigDB 2026.2.Mm, Mammalian Phenotype Ontology

Members (42):
- Adgrl3 (adhesion G protein-coupled receptor L3)
- Adh1 (alcohol dehydrogenase 1 (class I))
- Aldh2 (aldehyde dehydrogenase 2, mitochondrial)
- Alk (anaplastic lymphoma kinase)
- Atp1a1 (ATPase, Na+/K+ transporting, alpha 1 polypeptide)
- Atp1a3 (ATPase, Na+/K+ transporting, alpha 3 polypeptide)
- Cacna1b (calcium channel, voltage-dependent, N type, alpha 1B subunit)
- Calca (calcitonin/calcitonin-related polypeptide, alpha)
- Cckbr (cholecystokinin B receptor)
- Chrna4 (cholinergic receptor, nicotinic, alpha polypeptide 4)
- Clock (clock circadian regulator)
- Cyfip2 (cytoplasmic FMR1 interacting protein 2)
- Dlg4 (discs large MAGUK scaffold protein 4)
- Drd3 (dopamine receptor D3)
- Drd4 (dopamine receptor D4)
- Fyn (Fyn proto-oncogene, Src family tyrosine kinase)
- Gabrb1 (gamma-aminobutyric acid type A receptor subunit beta 1)
- Gnaz (guanine nucleotide binding protein, alpha z subunit)
- Grk6 (G protein-coupled receptor kinase 6)
- Homer1 (homer scaffolding protein 1)
- Homer2 (homer scaffolding protein 2)
- Htr6 (5-hydroxytryptamine (serotonin) receptor 6)
- Il6 (interleukin 6)
- Lmo4 (LIM domain only 4)
- Nacc1 (nucleus accumbens associated 1, BEN and BTB (POZ) domain containing)
- Nos1 (nitric oxide synthase 1, neuronal)
- Nr4a2 (nuclear receptor subfamily 4, group A, member 2)
- Oprm1 (opioid receptor, mu 1)
- Per2 (period circadian clock 2)
- Pomc (pro-opiomelanocortin-alpha)
- Ppp1r14c (protein phosphatase 1, regulatory inhibitor subunit 14C)
- Ppp1r1b (protein phosphatase 1, regulatory inhibitor subunit 1B)
- Ppp1r9a (protein phosphatase 1, regulatory subunit 9A)
- Ppp1r9b (protein phosphatase 1, regulatory subunit 9B)
- Prkar2b (protein kinase, cAMP dependent regulatory, type II beta)
- Prkcg (protein kinase C, gamma)
- Slc17a8 (solute carrier family 17 (sodium-dependent inorganic phosphate cotransporter), member 8)
- Slc18a2 (solute carrier family 18 (vesicular monoamine), member 2)
- Slc6a1 (solute carrier family 6 (neurotransmitter transporter, GABA), member 1)
- Slc6a2 (solute carrier family 6 (neurotransmitter transporter, noradrenalin), member 2)
- Taar1 (trace amine-associated receptor 1)
- Unc79 (unc-79 homolog)

Gene list: MP_ENHANCED_BEHAVIORAL_RESPONSE_TO_ADDICTIVE_SUBSTANCE
increased sensitivity to an addictive substance capable of inducing the appearance of behavioral response, such as induced hyperactivity or stereotypic behavior, or decreased dosage threshold for the appearance of the behavioral response
Exact source: MP:0009749
